# G protein-coupled dopamine receptor signaling pathway

Organism: Mus musculus
Source: Gene Ontology annotations
Aspect: biological process
Evidence codes: IBA biological aspect of ancestor; IDA direct assay; IEA electronic annotation; IGI genetic interaction; IMP mutant phenotype; ISO sequence orthology; ISS sequence or structural similarity

A G protein-coupled receptor signaling pathway initiated by a dopamine binding to its receptor on the surface of a target cell, and ending with the regulation of a downstream cellular process.

Genes annotated directly (12):
- Drd1 (dopamine receptor D1): acts upstream of or within, IGI with Drd2 (occurs in corpus striatum) PMID:11089973; IGI with Drd2 (occurs in forebrain) PMID:12097513; IGI with Drd3 (occurs in forebrain) PMID:12097513; IMP PMID:16908842
- Drd2 (dopamine receptor D2): involved in, ISO; IEA | acts upstream of or within, IGI with Drd1 (occurs in corpus striatum) PMID:11089973
- Drd3 (dopamine receptor D3): involved in, IEA
- Drd4 (dopamine receptor D4): involved in, ISO
- Drd5 (dopamine receptor D5): involved in, IBA; ISO
- Gnao1 (guanine nucleotide binding protein, alpha O): acts upstream of or within, IMP PMID:11248120 | involved in, IBA
- Gnb5 (guanine nucleotide binding protein (G protein), beta 5): involved in, ISS; IBA; IEA; ISO
- Htt (huntingtin): acts upstream of or within, IMP PMID:17715336
- Klf16 (Kruppel-like transcription factor 16): acts upstream of or within, IDA PMID:11390978
- Ncstn (nicastrin): acts upstream of or within, IMP PMID:27008863
- Rgs9 (regulator of G-protein signaling 9): involved in, IBA; ISO; IEA
- Slc1a1 (solute carrier family 1 (neuronal/epithelial high affinity glutamate transporter, system Xag), member 1): involved in, IMP PMID:28507136; IMP PMID:29229708

Further genes annotated to more specific terms (15):
- Adcy5 (adenylate cyclase 5)
- Adcy6 (adenylate cyclase 6)
- Flna (filamin, alpha)
- Gm527 (predicted gene 527)
- Gna11 (guanine nucleotide binding protein, alpha 11)
- Gna14 (guanine nucleotide binding protein, alpha 14)
- Gna15 (guanine nucleotide binding protein, alpha 15)
- Gnai1 (G protein subunit alpha i1)
- Gnal (guanine nucleotide binding protein, alpha stimulating, olfactory type)
- Gnaq (guanine nucleotide binding protein, alpha q polypeptide)
- Gnas (GNAS complex locus)
- Nherf1 (NHERF family PDZ scaffold protein 1)
- Oprm1 (opioid receptor, mu 1)
- Ptger1 (prostaglandin E receptor 1 (subtype EP1))
- Taar1 (trace amine-associated receptor 1)

Identifier: GO:0007212
Parent terms: is a G protein-coupled receptor signaling pathway; part of cellular response to dopamine
Child terms with annotated genes: adenylate cyclase-activating dopamine receptor signaling pathway (12); adenylate cyclase-inhibiting dopamine receptor signaling pathway (7); phospholipase C-activating dopamine receptor signaling pathway (8)
